Organism: Homo sapiens
Source: Harmonizome dataset CCLE Cell Line Gene CNV Profiles (part 1 of 2)
Set type: cell line
Association: gene-cell line associations by copy number variation of gene across cell lines
Measurement: copy number variation by microarray

High copy number (1529):
GOLGA8IP, SNORD53, USP38, ZNF774, LDLRAD4, SNORD92, IQGAP1, LIPC, GAB1, WDR43, TSLIG3B, RASGRP1, LINC02694, SPRED1, TMCO5A, CCDC60, RYR3, DEFA3, POTEH, JMJD7, PLA2G4B, JMJD7-PLA2G4B, MIR4510, LINC02915, DPH6-DT,
DEFT1P2, DEFT1P, PLA2G4D, PLA2G4E, FAM241A, KNSTRN, PHGR1, DISP2, CCDC9B, CSNK1A1P1, MIR4310, MAPKBP1, MRPL42P5, RPUSD2, EHD4, IVD, CHST14, BAHD1, GPR176, ANKRD63, SRP14, UBR1, EIF2AK4, DEFA1B, DEFA1,
CDAN1, TTBK2, EXD1, OIP5, OIP5-AS1, CHP1, NDUFAF1, NUSAP1, MIR627, TMEM87A, HAUS2, LRRC57, TGM5, TGM7, ZSCAN29, EPB42, LCMT2, MAPDA, TUBGCP4, CCNDBP1, TMEM62, SCAPER, PAK6-AS1, BUB1B, PAK6,
BMF, MIR3942, ANP32AP1, ZNF770, SNAP23, AQR, LOC145845, PLCB2, POU4F2, ITPKA, TYRO3, MIR626, LTK, SPTBN5, MGA, TP53BP1, MEIS2, SFRP2, RNF175, TLR2, TMEM131L, TERB2, BLOC1S6, RTF1, MMAA,
C4orf51, LSM6, LINC01095, ZNF827, SLC10A7, ZNF705G, MAB21L2, VPS39, DUOX1, DUOXA1, DUOXA2, GANC, PLA2G4F, CAPN3, STARD9, ZNF106, MIR147B, SLC30A4, COXFA4L3, EIF3J, EIF3J-DT, CTDSPL2, HMGN2P46, CDIN1, MAP1A,
CACTIN, FZR1, CACTIN-AS1, TBXA2R, SMIM24, DOHH, GIPC3, MFSD12, TEKTIP1, HMG20B, PIP5K1C, TJP3, ZFR2, APBA3, MATK, MRPL54, RAX2, SRP14-DT, KNL1, MIR637, DAPK3, SNORD37, EEF2, NMRK2, ATCAY,
ANXA2P1, MND1, THBS1, SHF, FHDC1, TRIM2, TTC29, MIR548T, RPAP1, ZBTB7A, PIAS4, RAD51-AS1, ELL3, SERF2, MIR1282, SERINC4, HYPK, MFAP1, SERF2-C15ORF63, RBM34, PCDH18, RPL31P11, SLC28A2, SQOR, ABCE1,
ANAPC10, OTUD4, PDIA3, TBC1D9, PATL2, B2M, SPG11, GATM, AFG2B, SMAD1, GCHFR, RMDN3, DNAJC17, C15orf62, GOLM2, TLE6, GNA15, S1PR4, THOP1, SGTA, ZNF556, ZNF554, ZNF555, SLC39A3, DIRAS1,
GNA11, ZNF57, ZNF77, TLE5, TLE2, NFIC, SCOC-AS1, SCOC, CLGN, ZFYVE19, NCLN, ARFIP1, TIGD4, TMEM154, MIR3140, SH2D3A, GPR108, TRIP10, CELF5, CATSPER2P1, EDNRA, RAD51, TMEM184C, FMN2, FSIP1,
RNU6-34P, RNU6-33P, SNORA14B, TOMM20, DPH6, PIN4P1, WDR76, GTF2F1, SLC25A41, ACER1, MIR3940, KHSRP, ALKBH7, IL15, CLPP, PSPN, RAB33B, SETD7, TNFSF9, TUBB4A, CD70, TNFSF14, C3, MGST2, TRIM69,
UCP1, ELMOD2, EFNA2, FAM174C, INO80, TINCR, SAFB2, SAFB, PPP1R14D, DLL4, PLEKHJ1, SF3A2, MIR1227, AMH, MIR4321, OAZ1, JSRP1, PEAK3, MIR4453HG, MIR4453, MIR4799, SLC25A23, SIRT6, CREB3L3, LRRC37A2,
MAP2K2, EHD3, XDH, CCDC32, ALMS1P1, LINC00499, SLC7A11, MGARP, NDUFC1, RHOV, DCLK2, NOCT, PRSS48, FNDC3B, POLRMT, HCN2, RNF126, FGF22, BSG, NOAZFP, RNF150, NAA15, FHIT, FHIP1A, GATB,
MYADML, PCSK4, REEP6, ADAMTSL5, PLK5, C19orf25, MBD3, MEX3D, APC2, NLRC4, YIPF4, SLC30A6, CIRBP, CIRBP-AS1, NSF, GAMT, DAZAP1, NRTN, MICOS13, MUM1, RPL36, HSD11B1L, CHAC1, VPS18, NDUFA11,
VMAC, CAPS, LOC100128568, RANBP3, UQCR11, KDM3B, MIR4765, LSM7, HHIP, HHIP-AS1, LINGO3, DOT1L, PRMT9, CRB3, SPINT1, GUSBP5, ZNRF4, CAPN13, SMARCA5, ANKRD24, GABRQ, BGN, RFX2, PRR22, DUS3L,
CAPN14, GALNT14, LONP1, FBXW7, DPY30, LINC00616, FRMD5, ELF2, PCARE, GADD45B, LMNB2, TIMM13, ACSBG2, GZMM, CDC34, FREM3, SPAST, PRSS57, FSTL3, PTPRS, TSLIG3A, SNORD73A, SH3D19, FUT3, FUT5,
LOC100271832, NDUFS7, MISP, PALM, COPS2, NDUFAF4P1, MIR4716, FUT6, TMPRSS9, RPS15, C2CD4C, SPPL2B, LY75-CD302, LY75, TTC27, CTXN2, SLC12A1, SECISBP2L, SHC2, SRD5A2, SLC7A11-AS1, BTBD2, DUOX2, TAF1B, ABHD17A,
ARHGAP10, PDIA6, ATP6V1C2, VAV1, NOL10, EBI3, ZFP92, CCNQ, DUSP9, SSR4, IDH3G, PLXNB3, PDZD4, SRPK3, BCAP31, PNCK, SLC6A8, ABCD1, L1CAM, HSPA7, DUT, MIR4261, CSNK1G2-AS1, ADAT3, SCAMP4,
KCNF1, CYP1B1, CLIP4, MLLT1, ATP8B3, KLF16, TOGARAM2, PPIP5K1, RPS3A, RASGRP3, ATL2, FCGR2C, ODC1, SNORA80B, ATP5F1D, MIDN, GPX4, ARHGAP45, POLR2E, FBN1, SBNO2, CIMIP5, SLC66A3, FLJ33534, TCF3,
SLC24A5, MYEF2, NT5C1B, RDH14, NT5C1B-RDH14, CDC42EP3, GYPB, CNN2, CYS1, KLF11, CSNK1G2, GRIN3B, TMEM259, EID1, CEP152, SHC4, PEX11G, LOC100128573, SAXO5, PLPP2, CLEC4G, CD209, CLEC4M, CLEC4GP1, WDR18,
GYPE, MAGEA1, ZNF275, AVPR2, NAA10, HAUS7, RENBP, ATP2B3, FAM3A, CTAG2, MSGN1, TMLHE, CATSPERD, BRCC3, MTCP1, CMC4, FUNDC2, LOC100288123, MIR1909, REXO1, RAB39B, CLIC2, DKC1, SNORA36A, MIR664B,
MIR4429, GAB3, SNORA56, KCNS3, FCGR3B, MAML3, CBARP, INPP4B, CYP1B1-AS1, STK11, CDKL4, MIR4745, MIER2, PTBP1, MIR3187, PLPPR3, IZUMO4, NUTM2D, AP3D1, LINC00486, MOB3A, HNRNPLL, GEMIN6, LOC375196, MORN2,
DHX57, ARHGEF33, SOS1, TMIGD2, SHD, FSD1, CFD, ELANE, PRTN3, AZU1, EVI5L, FLJ22184, LYPLA2P2, YJU2, DENND1C, LOC100288911, RRM2, MPND, CTXN1, TIMM44, SNAPC2, TGFBR3L, LRRC8E, STAP2, MAP2K7,
MIR4747, ABCA7, SH3GL1, GRHL1, ONECUT3, ZNF358, FCER2, MCOLN1, PCP2, PET100, XAB2, CAMSAP3, OSR1, MIR4757, LOC645949, DPP9, G6PD, IKBKG, TREX2, OPN1MW, OPN1MW2, TEX28, TKTL1, DPP9-AS1, TMEM187,
MIR3202-2, MIR3202-1, OPN1LW, HCFC1, ARHGAP4, MIR718, IRAK1, SNORA70, RPL10, SMIM9, F8, GEN1, GALK2, RAD51AP2, SMC6, VSNL1, KISS1R, MPP1, CPSF3, ITGB1BP1, IAH1, LBH, UHRF1, ARID3A, TRMT61B,
MKNK2, YPEL5, THRAP3, MAP4K3, TPGS1, ZNF280D, KDM4B, LOC100506274, GRASLND, CMPK2, RSAD2, RNF144A, MADCAM1, HPCAL1, PNPLA6, CIMAP1D, GPATCH11, FEZ2, HEATR5B, STRN, VIT, GNG7, TICAM1, MIR7-3, MIR7-3HG,
CCL25, ELAVL1, PPP3R2, RNF20, NSFP1, YWHAQ, FEM1A, MIR4746, UBXN6, CHAF1A, ARHGEF18, RETN, STXBP2, TRAPPC5, MCEMP1, CEBPZ, SULT6B1, CEBPZOS, SLC8A1, EIF2AK2, R3HDM4, TEX9, SLC10A3, MECP2, DNASE1L1,
TAFAZZIN, ADAM17, FGF7, MNS1, DTWD1, HDGFL2, PLIN4, ALDH1A2, CERS4, TMEM38B, LOC91450, SH2D7, IDH3A, RSL24D1, ARRDC5, PLIN3, CIB2, LOC728730, LOC145783, LOC645752, LINC00954, TTC32, AQP9, MIR558, E2F6,
MED16, FLJ25758, FAM227B, ADGRE4P, PGAP4, PRKD3, NDUFAF7, QPCT, FBN3, ZNF462, GRIN3A, LINC00226, LINC00299, PPP1CB, RFX7, SPDYA, GYPA, TMEM178A, TSPAN3, APOB, GDI1, FAM50A, ATP6AP1, LAGE3, PLXNA3,
UBL4A, C9orf152, BAAT, ZNF189, MRPL50, ALDOB, DNMT3A, ID2, VBP1, NTSR2, FOSL2, GREB1, THUMPD2, CRIM1, MIR4262, POTEM, SMC2, PALM2AKAP2, LOC100505716, TAL2, FKTN, LOC400940, TBC1D2B, MIR628, KIF12,
AMBP, LINC00487, ZNF618, SLC31A2, FKBP15, ZFP37, FLNA, EMD, LAPTM4A, HDC, SLC27A2, SILC1, ACSBG1, PIERCE2, MIR1266, MIR455, GNB5, BCL2L10, MIR4263, ADGRE1, BABAM2-AS1, HYKK, LRG1, CHRNA5, IREB2,
PSMA4, PLB1, DNAJA4, SKIC8, LTBP1, RAD23B, KLF4, PLIN5, MIR1301, LOC253044, ATP8B4, LINGO1, TXNDC8, GDF7, LDAH, POLE3, ALAD, HDHD3, LINC00597, MIR32, ABITRAM, BSPRY, CTNNAL1, RGS3, C9orf43,
PSTPIP1, PLPPR1, OR13C8, PRPF4, RNF183, OR13C4, MIR3125, CCDC121, OR13C3, OR13F1, WDR31, NEDD4, PTPN3, PIGB, ISL2, DNAAF4, OR13D1, LOC286367, OR13C9, NIPSNAP3A, NIPSNAP3B, RHOB, CDC26, CRABP1, POLR2M,
SLC31A1, ACTL7B, ACTL7A, SOX11, LRATD1, ST20-AS1, MTHFS, ST20-MTHFS, ST20, LINC00570, ELP1, ADAMTS10, ROCK2, SLC8A1-AS1, CHRNA3, CHRNB4, MYO5C, LINC01249, RBKS, MRPL33, AP4E1, DCAF13P3, INSR, MBD3L2, MBD3L3,
MBD3L4, MBD3L5, ZNF557, COL27A1, TCF12, LYSMD2, TMOD2, LEO1, TMOD3, MAPK6, SLC46A2, POMC, CCPG1, CTSH, MORF4L1, MINAR1, SEMA6B, BRINP1, ADAMTS7, MIR184, SLC35F6, CENPA, TMED3, SUPT7L, GTF3C2-AS1,
EIF2B4, RCN2, FSD1L, LPIN1, TYRO3P, CYLC2, TXN, LRRC37A, FRRS1L, TMEM245, KIDINS220, LOC100506474, LCLAT1, LINC00926, TRIB2, NRG4, FBXO22-AS1, FBXO22, MARCHF2, GPN1, HNRNPM, MIR4313, CIMAP1C, DNM1P35, MYZAP, GCOM1,
EPB41L4B, FCGR2B, RAB27A, DNAAF4-CCPG1, ASAP2, DTNB, CKMT1B, KANK3, GABPB1-IT1, RPS28, MIR4712, GABPB1-AS1, GABPB1, SPATA31H1, SCG3, DMXL2, IER5L, ZNF512, SH3GLB2, BCL2A1, DOLPP1, CRAT, MIGA2, PTPA, MIR4999,
ANGPTL4, RAB11B-AS1, ACTL9, MYO1F, WDR72, LINC00927, SLC4A1AP, LPAR1, PYGO1, PRR30, PREB, ABHD1, CGREF1, TCF23, CIB4, CIMIP2C, KCNK3, RASGRF1, C9orf50, NTMT1, ASB6, FAM225A, FAM225B, ANKRD34C, LOC646938,
OST4, AGBL5, TMEM214, MAPRE3, TRIM54, MPV17, SLC30A3, UCN, DNAJC5G, GTF3C2, SLC5A6, TLR4, MUSK, PRTG, HMG20A, HS1BP3, ATRAID, ONECUT1, ARL17B, HSDL2, GLDN, RAB11B, CGNL1, MIR4713, TIPE3,
PRAM1, ZNF414, CYP19A1, BIRC6, LOC388942, C5, RAB14, KCNG3, INIP, ASXL2, RMND5A, RNF103-CHMP3, SNORA70C, ARPP19, DOLK, LINC00963, LINC02898, OR2Z1, MYO5A, NUP188, OTOF, EMILIN1, KHK, SNX17, SNX30,
IL16, LINC01304, SVEP1, BABAM2, CENPO, PTRHD1, OR2K2, MIR147A, KIF3C, KIAA1958, TMEM266, LINC02913, OR7E24, ZNF699, ZNF559, ZNF177, ZNF559-ZNF177, OR7D4, ZNF266, TRIM32, MBD3L1, STARD5, TMC3, ZNF558, GOLGA6A,
MIR4748, TMED1, MIR199A1, NEIL1, MIR631, MAN2C1, COMMD4, C19orf38, OR7D2, GOLGA6D, GOLGA6C, KRTCAP3, FNDC4, NRBP1, GCKR, IFT172, ZNF317, PRMT2IP, DPYSL5, USP8, WHRN, MBOAT2, MUC16, ATP6V1G1, CAD,
ETFA, PTGES, LOC729911, CNTRL, FBXW2, LOC100288842, PSMD5, KLHL29, GNG10, ABCA1, CUTALP, STOM, GSN, PHF19, DNAJC25, DNAJC25-GNG10, TIMM29, YIPF2, MTA3, LRRC37A5P, SPPL2A, TRPM7, CYRIA, NDUFA7, ZFAND6,
FAH, CARM1, OXER1, PRRX2, HAAO, SDC1, STRC, TLNRD1, MESD, MIR4514, LINC01115, ZER1, ZDHHC12, LOC100506100, SPOUT1, ENDOG, PHYHD1, CFAP161, LRRC8A, TBC1D13, SET, PKN3, ATOSA, UNC13C, ZNF513,
FTH1P3, PPM1G, ZNF483, TIPE1, MYDGF, ADCY3, ALKAL2, ACP1, DNAJC27, EFR3B, TRAF1, TMEM18, RAB10, HADHA, TMEM268, UBL7-DT, SNX33, CSPG4, UBL7, ZNF121, ZNF561, ZNF561-AS1, ZNF562, MEGF9, SUSD1,
CDK5RAP2, HERC2P9, ILF3-DT, LOC283731, PXDN, MINDY2, OR7G3, OR7G1, USP50, OR1M1, OR7G2, ARNT2, PPCDC, OR1L4, SCAMP5, OR1B1, OR1L3, OR1Q1, PTGS1, AKNA, ATAD2B, MRRF, DYNC2I2, SPTAN1, MATN3,
PEAK1, GGTA1P, TP53I3, FKBP1B, SF3B6, WDCP, MFSD2B, GLE1, CYTOR, UBXN2A, OR1L1, ISLR2, ISLR, MIR4668, ABHD17C, STRA6, ASTN2-AS1, SH3YL1, ODF2, PUM2, MIR549A, HSP90AB4P, SLC27A4, OR1J4, OR1J2,
OR1J1, OR1L8, OR1N2, OR1N1, TNFSF8, SIN3A, LINC00474, FAM110C, SELENOI, DRC1, UBE2Q2, PKDCC, KYAT1, FAM81A, SLTM, IMP3, PTGR1, ECPAS, DNAJC27-AS1, TNC, BNIP2, GAREM2, SEMA7A, LOC100505478, ALLC,
LOC729739, CYP11A1, GCNT3, SHOC1, GTF2A2, ZNF812P, FBXL12, ZNF846, MIR638, QTRT1, ATG4D, MIR1238, UBL5, SLC44A2, ZNF560, ILF3, PIN1, ARL17A, AK1, MIR4672, ST6GALNAC6, NCOA1, TPO, SNUPN, DNM2,
EDC3, CLK3, FAM228A, MYT1L-AS1, SCAMP2, UGCG, ARID3B, MIR2116, FAM219B, MPI, COX5A, RPP25, OR5C1, LDHAL6B, OR1K1, PTPN9, OR1L6, MIR601, CRB2, PFN4, FAM228B, LHX6, RBM18, DAB2IP, COX7A2L,
LHX2, TNFSF15, HCN4, CCDC33, SPMAP2, MIR219A2, MIR219B, CERCAM, URM1, OR13C5, RPL12, SNORA65, HADHB, RNASEH1-DT, RPS7, COLEC11, ADGRF3, ZNF426, PIP5KL1, ST6GALNAC4, FOXB1, DELEC1, RNF111, HEXA-AS1, CCNB2,
PTBP3, ITSN2, CDKN2D, AP1M2, KRI1, COQ4, TRUB2, LOC439994, TMEM205, CCDC159, PLPPR2, RAB3D, SWSAP1, MYT1L, CYP1A1, CEMIP, CYP1A2, LMAN1L, ULK3, CPLX3, MIR4513, CSK, SNORD90, PDCL, RC3H2,
ZBTB26, MIR600HG, ZBTB6, MIR600, MIR4478, STRBP, GPR21, RABGAP1, MYO1E, TTLL11, ZNF883, SMARCA4, LOC100129034, PSMB7, SAXO2, ZNF79, NEO1, KEAP1, MEX3B, SPC24, PAPPA, LRSAM1, RNASEH1, ADI1, TRAPPC12,
GPR39, REC114, NPTN, DPM2, RABEPK, PPP6C, MIR181B2, MIR181A2, MIR5009, SCAI, MIR181A2HG, INSYN1, CD276, GOLGA1, TBC1D21, ZBTB34, ZNF653, ACP5, ZNF627, ELOF1, PRKCSH, ODAD3, CNN1, ECSIT, ELAVL3,
RGL3, NIBAN2, EPOR, SLC2A8, GARNL3, MORN5, STOML1, MVB12B, NRON, TMEM202, EML4, HEXA, LDLR, OLFML2A, ADGRD2, NR5A1, MIR630, ADAM10, MIR1272, RBPMS2, PIF1, PLEKHO2, EFL1, NEK6, BANP,
OLFM2, LMX1B, SHFL, RDH8, COL5A3, C3P1, ADPGK-AS1, HIGD2B, MIR2861, CDK9, MIR3960, C2CD4A, ENG, FPGS, CFAP157, PTRH1, TTC16, SH2D3C, TOR2A, SNORD105, SNORD105B, PPAN, ANGPTL6, LOXL1-AS1, LOXL1,
PBX3, OR13C2, EIF3G, EEIG1, P2RY11, PPAN-P2RY11, ZNF490, ARPC5L, RPL35, ZBTB43, HSPA5, SEMA6D, ARIH1, S1PR5, GOLGA6B, PTGES2-DT, PTGES2, SWI5, GOLGA2, MIR199B, MIR3154, DNM1, SLC25A25-AS1, TSPAN16, NDUFA8,
MYO9A, BBLN, LCN2, CIZ1, ICAM1, MRPL4, NRBF2, ZNF763, ICAM5, ICAM4, NAIF1, ICE2, DNMT1, S1PR2, MIR4322, CELF6, IGDCC3, ZNF625, ZNF136, ZNF433, PKM, OAZ2, PCLAF, TRIP4, PDCD7,
UBAP1L, CLPX, KBTBD13, SPG21, PARP6, ANKDD1A, ZNF878, ZNF844, WDR38, CPEB1, LOC283692, LOC338963, AP3B2, LOC283693, WHAMM, FSD2, SCARNA15, ZNF609, MIR3911, SLC25A25, NR2E3, CILP, ADPGK, BBS4, SENP8,
FDX2, ZGLP1, NBAS, RAVER1, NR6A1, C2CD4B, GRAMD2A, ANGPTL8, KANK2, JMJD1C-AS1, MIR1296, ZNF833P, DENND1A, ZNF441, ZNF823, DNM1P41, AGBL1-AS1, MTFMT, RASL12, SLC51B, CDC37, MIR1181, LINC00221, ANGPTL2, IGDCC4,
MAPKAP1, PARP16, ZNF788P, ZNF20, ZNF625-ZNF20, MGC15885, DDX1, RTKN2, ZNF700, ARID5B, STXBP1, MIR4515, TM6SF1, ZNF439, ZNF69, GOLGA6L4, TMEM26, ICAM3, LOC440300, GAPVD1, GOLGA2P7, VPS13C, SNORD16, RPL4, SNORD18A,
SNORD18C, SNORD18B, ZNF791, CDK1, LRBA, DOCK6, RHOBTB1, MIR4311, RAB11A, EGR2, ADO, ZNF44, ZNF564, WDR35, MIR3924, LINC01126, ZFP36L2, TYK2, ZNF491, ZNF440, C15orf40, RAMAC, BTBD1, LOC145837, MIR629,
TLE3, MIR190A, SNORA79

Low copy number (1993):
DLEC1, LGALS9C, GNRHR, UBA6-DT, UBA6, STAP1, FERMT2, GNPNAT1, UBE2R2, ACAA1, KIAA0586, L3HYPDH, GPR135, DACT1, TIMM9, TOMM20L, DHRS7, PSMA3, BMP4, MIR5580, LCE1E, CCDC175, JKAMP, MYH13, TDRD7,
LCE1D, YTHDC1, EPHA5-AS1, GALNTL6, ADAM21P1, COX16, PTGDR, PTGER2, TXNDC16, SUSD6, LOC100289511, SRSF5, SLC10A1, ERH, CCDC177, SLC39A9, PLEKHD1, EXD2, ERO1A, DYNC2H1, DDHD1, VTI1B, ARG2, RDH11, PIGH,
CD47, DUSP28, SCX, HSF1, BOP1, DGAT1, MROH1, SLC52A2, CATSPERQ, FBXL6, SCRT1, CPSF1, MIR939, MIR1234, HGH1, TEX21P, SLC39A4, VPS28, ZNF34, ZNF251, PPP1R16A, LRRC24, LRRC14, C8orf82, RECQL4,
SLC33A2, GPT, FOXH1, KIFC2, CCDC198, NAA30, AP5M1, ACTR10, CHTF18, SMOC1, PRKCH, ZNF517, RPL8, SIX1, SIX6, C14orf39, PCNX4, ARID4A, CNIH1, CGRRF1, GMFB, CDKN3, SIX4, TRMT5, CDC50B,
PSMA3-AS1, ZNF16, TIGD5, EXOC5, PYCR3, TMPRSS11GP, SGPP1, WDR89, FTLP10, TMPRSS11B, TMPRSS11BNL, CACNA1C-IT3, CACNA1C-AS4, TMPRSS11A, FAM30A, CENPC, EIF2S1, PLEK2, ATP6V1D, KLHL1, SYNJ2BP-COX16, NID2, RTRAF, DLGAP5, MAPK1IP1L,
FBXO34, LGALS3, WDHD1, SOCS4, LINC00520, TBPL2, NKX6-1, CHURC1, GPX2, RAB15, MIR4706, FNTB, LOC100506321, CHURC1-FNTB, AKAP5, ZBTB25, ADCK5, ZBTB1, HSPA2, PPP1R36, MTHFD1, C8orf33, TONSL, TMED10P1, ZNF252P-AS1,
ZNF252P, PPM1A, SLC38A6, PPP2R5E, LINC03033, MNAT1, RDH12, EEF1D, MIR4308, SPP1, HERC5, HERC6, PYURF, PIGY, NAP1L5, FAM13A-AS1, RPL23AP64, AMBN, FOXR1, MUC7, MIR4492, UGT2B4, GC, UPK2, NAA11,
GK2, FDCSP, ODAM, ZNF7, SRD5A3-AS1, SRD5A3, LOC100507424, RHNO1, TMEM165, CACNA1C-AS1, TULP3, NRIP2, LOC283440, ITFG2, FKBP4, FOXM1, DCP1B, DCAF5, LINC00940, PRDM8, GPHB5, TMPRSS11D, ZFP36L1, KTN1, KTN1-AS1,
NUP153, MIR3649, FBXL14, LNX1-AS1, ANKMY1, WDFY3-AS2, CLOCK, PDCL2, NMU, LINC00942, GNG2, ZNF705A, UGT2A3, RPL21P44, RPL13AP3, TMEM260, PSMC6, STYX, GARIN2, IFFO1, GAPDH, SPSB2, ATN1, MRPL51, SCARNA10,
C12orf57, NCAPD2, UGT2B11, VAMP1, CD27, TAPBPL, CD27-AS1, PTPN6, MIR200C, MIR141, RPL13P5, DSTNP2, ENO2, PHB2, SCARNA12, EMG1, NANOG, NANOGNB, HSD17B11, C1RL-AS1, C1RL, RBP5, C1R, CD163, CLSTN3

Set: U266B1
disease: plasmacytoma; myeloma (Cell Line Ontology, CLO_0009458)
